Organism: Mus musculus
Source: Rat Genome Database disease ontology annotations
Further genes annotated only to more specific terms: 12715
Evidence codes: IEP expression pattern; ISO sequence orthology

Genes annotated directly (30):
- Ret (ret proto-oncogene): ISO from ClinVar PMID:25741868
- Mtr (5-methyltetrahydrofolate-homocysteine methyltransferase): ISO from CTD PMID:19159907
- Pomc (pro-opiomelanocortin-alpha): ISO from CTD PMID:6254450
- Slc26a9 (solute carrier family 26, member 9): onset, ISO PMID:29635781
- Igf2 (insulin-like growth factor 2): ISO PMID:16477536
- Camk2b (calcium/calmodulin-dependent protein kinase II, beta): ISO from ClinVar PMID:25741868
- Csf3 (colony stimulating factor 3 (granulocyte)): ISO from CTD PMID:17047649
- Abcc2 (ATP-binding cassette, sub-family C member 2): ISO from CTD PMID:18381794
- Vcam1 (vascular cell adhesion molecule 1): susceptibility, ISO PMID:11361181
- Slc6a14 (solute carrier family 6 (neurotransmitter transporter), member 14): onset, ISO PMID:29635781
- Slc9a3 (solute carrier family 9 (sodium/hydrogen exchanger), member 3): onset, ISO PMID:29635781
- Keap1 (kelch-like ECH-associated protein 1): ISO from CTD PMID:20404090
- Trf (transferrin): ISO PMID:23055815
- Pik3cd (phosphatidylinositol-4,5-bisphosphate 3-kinase catalytic subunit delta): ISO from ClinVar PMID:28492532
- Gast (gastrin): ISO from CTD PMID:12729842
- Tph2 (tryptophan hydroxylase 2): treatment, IEP PMID:37716030
- Edn1 (endothelin 1): ISO from CTD PMID:16324314
- Hnmt (histamine N-methyltransferase): ISO from CTD PMID:33310825
- Cck (cholecystokinin): ISO from CTD PMID:7481522
- Mylk (myosin, light polypeptide kinase): ISO from CTD PMID:15621374
- Slc11a1 (solute carrier family 11 (proton-coupled divalent metal ion transporters), member 1): onset, ISO PMID:29635781
- Camk2a (calcium/calmodulin-dependent protein kinase II alpha): ISO from ClinVar PMID:28135719
- Chd8 (chromodomain helicase DNA binding protein 8): ISO from CTD PMID:24998929
- Npsr1 (neuropeptide S receptor 1): ISO PMID:25091462
- Mthfr (methylenetetrahydrofolate reductase): ISO from CTD PMID:19648163
- Ager (advanced glycosylation end product-specific receptor): ISO PMID:23002359 | treatment, ISO PMID:23002359
- Nfe2l2 (nuclear factor, erythroid derived 2, like 2): ISO from CTD PMID:20404090
- Tnfrsf1a (tumor necrosis factor receptor superfamily, member 1a): ISO from ClinVar PMID:16508982
- Cftr (CF transmembrane conductance regulator): onset, ISO PMID:29635781
- Mecp2 (methyl CpG binding protein 2): susceptibility, ISO PMID:22331013

Disease: gastrointestinal system disease
A disease of anatomical entity that is located in the gastrointestinal tract.
Identifier: DOID:77
Synonyms: alimentary system disease; Cholera Infantum; digestive system disease; digestive system diseases; digestive system disorder; Functional Gastrointestinal Disorder
Parent terms: is a disease of anatomical entity
Child terms with annotated genes: autoimmune disease of gastrointestinal tract (314); autosomal recessive cutis laxa type IC (1); diarrhea (119); gastroenteritis (486); pancreas disease (2820); hepatobiliary disease (7598); mouth disease (1146); intestinal disease (5216); appendix disease (5); esophageal disease (5817); stomach disease (6642); Gastrointestinal Ulceration, Recurrent, with Dysfunctional Platelets (1); Gastrointestinal Motility Disorders (192); Digestive System Abnormalities (284); Digestive System Neoplasms (11846); INTELLECTUAL DEVELOPMENTAL DISORDER WITH GASTROINTESTINAL DIFFICULTIES AND HIGH PAIN THRESHOLD (1); Kilquist Syndrome (1); Peritoneal Diseases (83); Gastrointestinal Neoplasms (11576); Digestive System Fistula (51); NATURAL KILLER CELL ENTEROPATHY (13); gastrointestinal toxicity (2); Gastrointestinal Hemorrhage (22); Gastrointestinal defects and immunodeficiency syndrome (2)
